Organism: Homo sapiens
Source: Enrichr library Rummagene signatures
Set type: gene sets mined from supplementary tables of open-access papers
Resource: https://rummagene.com/

Labelled down (509):
DNER, WDFY1, SLC35D1, SPRR2G, CARNMT1, FGF14, SPEF2, SPRR2A, CHD1, PROCR, ADD2, VGF, GRAPL, TRIM49C, PTBP3, MET, GABRA5, PLEKHM3, CNIH3, COL19A1, ASAP1, TRDMT1, SCN5A, TTYH2, HEG1,
GCNT2, KIF4A, GYPC, ZNF286B, OR51B4, DYNLT2B, ANKRD27, SPESP1, CBR3, TRIM49D1, GAB4, RMND5A, ARHGAP19, JAKMIP2, OPN5, USE1, APOBEC3B, WDR43, APOLD1, SVIP, MASTL, KPNB1, CTDSPL2, PKD1L1, CENPF,
CAMK1G, GBGT1, TIAM1, E2F8, EGR2, DPEP1, FCGR2C, APOBEC3D, ATP1A3, HAGHL, MFAP2, GAS7, PGAM4, PI15, RDH8, KIF4B, SYP, TRIM64C, BLM, PRDM7, FCGR2B, RXRG, ERCC6L, PDE3B, YPEL4,
NFIB, BARD1, TIGAR, CYB5R2, EGR3, TRIM43, RASA3, ARHGEF39, PSPC1, PLEKHF2, SLC5A4, ST6GAL1, POLE2, SLC5A9, BIRC7, STON1, KIF20A, UBAP1L, LDB3, PRSS33, TRIM64B, GPD2, SYT5, PSG4, MYCBP2,
DDI2, ECM1, FREM2, INCENP, PSG7, FADS1, TXNDC12, N4BP2, BNIP3L, GALNT12, MPZ, HPDL, KPNA3, TDRD3, RAPGEF5, ONECUT1, STON1-GTF2A1L, TEX15, CHCHD6, PRELID2, PPARGC1B, GDPD5, SWAP70, CLSPN, DENND2D,
PLCB2, MNDA, NUCKS1, BLTP3A, TTC39B, SPRR2D, MMP8, MCM10, DOCK10, CENPU, RPA1, TRIM51, GALNT2, UCN2, ZC3H11A, NTAN1, LPAR3, S100A16, PPY, AMHR2, NKAIN4, FOXN3, NPM1, CFAP61, PSD3,
PRKCA, CKAP2L, TRPM1, TRPM6, CNDP1, RRM2, IL4R, PPFIA4, CEACAM1, ZPLD1, NEMP2, CACNB4, ASPM, GRK3, USP37, TGFB2, SLC25A48, RFPL4A, CCNE2, GALNT3, LRRC8B, TRERF1, DAAM1, ARID3B, LIN28B,
WT1, RAB39A, HJURP, TEX30, NTS, LRRC4B, APOBEC3H, GPR45, RBM24, EMP1, CIT, LRRN4CL, EEPD1, ANKRD46, DCT, SEPTIN9, ASIP, MKI67, DDX21, MRPL10, ADAMTS4, PHYHIP, CAPN3, CCDC154, MEIS2,
ZNF281, C1S, ENO2, CAMKK1, SEMA6A, APOE, ITGBL1, RBPMS2, RGS7, ERFE, RAD51AP1, BCAN, MDGA1, PERM1, COL6A2, SULT1C2, LRAT, TPCN2, CHRNB2, TAOK3, PLCL1, SHTN1, GBX2, ICE1, GJA3,
MCM6, LRCH1, TRIM49B, TNS2, CSPG4, FSTL1, HAUS2, GPC5, TMCC3, PGAM1, PRICKLE3, ELFN2, GPC4, HPCAL4, CFAP45, PLLP, SACK1D, APOBEC3G, ZC3H11B, ARHGAP31, MZT1, MORC1, ZNF267, PLXNA2, ACSL3,
TRIM64, ZFYVE16, CTSL, JAM3, NGRN, MINDY2, KNL1, MYH10, TRIM63, DDN, PLSCR1, TMEM135, LGALS1, AHCTF1, SPRR2E, PSG6, FRMD4B, PCLO, PPFIBP2, SCN3A, CDC25A, GATA4, B3GAT1, TNS3, PLP1,
PER3, TTC39A, TRIM49, N4BP3, ARHGAP28, HAS2, P2RX7, ANLN, PCSK9, PSG9, SNCB, APOC1, P2RY1, FASTKD2, CRY1, FIGNL1, MAD2L1, TMEM255A, UPP1, NAP1L5, ABHD13, DHRS2, HIVEP2, ABCE1, TENT5C,
PGBD5, HSPA12A, RAB27A, RHEBL1, STAC, SLC5A10, CEACAM6, HELB, PER2, CRACR2A, HASPIN, ZMYND8, ITGAX, EGR1, HES1, CDK2, IL1RAP, SOX8, EML4, RGS20, SSX2IP, PKLR, POLQ, RFX7, ARHGEF28,
MYB, CCND1, CHGA, FEN1, NUP58, TRIM49D2, TMX4, LDHA, KCNIP2, KDM1B, TRIM51G, TAF4B, MAST4, SRRD, PSG1, AURKA, FAM174B, OSBPL10, SLC7A2, VTA1, HK2, STOM, PPP1R3B, TOE1, ADGRL2,
RFPL4AL1, FXYD3, IGF1, FSTL4, LAMC3, PSG8, DTNB, NCAPH, BCL2A1, ABHD12B, AQP2, SHB, TBXAS1, TM4SF19, CDK1, PPEF1, CPLX1, ITGA7, PTPN3, APC, PODN, CTSV, PPARGC1A, FOXN2, ZNF438,
AQP5, TRIM9, ORC1, CD274, ATP12A, SH3BP1, TP53I11, STARD10, RFPL3, SYT13, CHRNA3, CACNA1D, TNS1, PTGDS, DERA, MYO1E, COL27A1, KCNG3, RFPL1, DOK3, RORB, ITK, NR5A2, COL9A1, BHLHE41,
PSG3, CYGB, HOXC13, SNAI2, COL12A1, PYHIN1, ADCY1, FARP2, APOBEC3F, B3GALT1, NUP54, SPRR2B, FAM78A, BRCA2, SH3PXD2B, TFEB, ABCB5, SCGB3A2, HAPLN3, TLCD4, SLC39A11, UCP2, CTNNAL1, AIM2, RPS6KA5,
CNTFR, ALDH1A2, KLHL6, SEL1L3, SIPA1L2, CD68, LPL, ATAD5, GBA1, CAVIN4, TRIM77, SOCS6, PHACTR3, SLC37A2, ASRGL1, DMXL2, MRPS28, FCGR2A, BCOR, MYLK, HMMR, ANKRD44, TTPAL, SDHAF3, BTBD10,
PBRM1, HIPK2, GPR158, NAV1, INKA1, MYLK3, CACNA1H, PRDM9, ETS1, GTSF1, RFPL2, ATP2B3, SACK1G, SLC43A3, SELENBP1, HELZ, GEM, SOX6, C1R, PRLR, SNAP25, ESCO1, LBR, PALD1, ERBB3,
FANCB, SPRR2F, CCDC78, GHR, TRIM43B, AQP6, ATP13A3, RGS17, IGSF10, UBE2B, ZNF286A, SEMA7A, MITF, KCNU1, ATP10A, NFKBIZ, H2AZ1, ABCA9, KCNAB2, GABRP, CEACAM5, CEP128, SLC20A1, GAB2, CEACAM7,
CYP19A1, GIT2, SCG3, KBTBD7, ISG20, TMEM151B, NRG3, CCDC171, GRAP

Gene set: PMC4595011-pgen.1005555.s001.xlsx-MITF DOWN-regulated-Ensembl Gene Id
Study: PMC4595011
